LMNB1 (Homo sapiens): relations recorded in MSigDB transcription factor motif sets

LMNB1 has its expression controlled by LEF1; MAZ; MYC; MYCN; YY1.